Organism: Drosophila melanogaster
Source: Alliance of Genome Resources disease annotations
Evidence codes: IEA electronic annotation

Associated genes (14):
- Vha100-2 (Vacuolar H[+] ATPase 100kD subunit 2): implicated via orthology, IEA based on Tcirg1 (Mmu)
- cher (cheerio): implicated via orthology, IEA based on FLNB (Hsa)
- Wnt2 (Wnt oncogene analog 2): implicated via orthology, IEA based on WNT7A (Hsa)
- Ret (Ret oncogene): implicated via orthology, IEA based on Ret (Mmu)
- Ptx1 (Ptx1): implicated via orthology, IEA based on PITX1 (Hsa), Pitx1 (Mmu)
- spo (spook): implicated via orthology, IEA based on CYP1A1 (Hsa)
- Vha100-4 (Vacuolar H[+] ATPase 100kD subunit 4): implicated via orthology, IEA based on Tcirg1 (Mmu)
- Vha100-5 (Vacuolar H[+] ATPase 100kD subunit 5): implicated via orthology, IEA based on Tcirg1 (Mmu)
- Vha100-3 (Vacuolar H[+] ATPase 100kD subunit 3): implicated via orthology, IEA based on Tcirg1 (Mmu)
- Grip (Glutamate receptor interacting protein): implicated via orthology, IEA based on Grip1 (Mmu)
- CG7483 (uncharacterized protein): implicated via orthology, IEA based on EIF4A3 (Hsa)
- Vha100-1 (Vacuolar H[+] ATPase 100kD subunit 1): implicated via orthology, IEA based on Tcirg1 (Mmu)
- ci (cubitus interruptus): marker via orthology, IEA based on Gli3 (Rno)
- spok (spookier): implicated via orthology, IEA based on CYP1A1 (Hsa)

Further genes annotated to more specific terms (4):
Piezo Pzl CG4887 CG4896

Disease: clubfoot
A bone development disease where one or both are inclined inwards, axially rotated outwards, and pointing downwards with concomitant soft tissue abnormalities.
Identifier: DOID:11836
Synonyms: CCF; clubfeet; Congenital Clubfeet; Congenital Clubfoot; congenital clubfoot with or without deficiency of long bones and/or mirror-image polydactyly; congenital equinovarus
Parent terms: is a bone development disease; is a Talipes
Child terms with annotated genes: distal arthrogryposis type 3 (2); TARP syndrome (2)
